atrial cardiac muscle tissue morphogenesis
Mus musculus, Gene Ontology annotations

The process in which the anatomical structure of cardiac atrium muscle is generated and organized.

Identifier: GO:0055009
Synonyms: atrial heart muscle morphogenesis; atrial myocardium morphogenesis; cardiac atrium muscle morphogenesis
Parent terms: is a cardiac muscle tissue morphogenesis; part of cardiac atrium morphogenesis; part of atrial cardiac muscle tissue development
Aspect: biological process
Evidence codes: IEA electronic annotation; IEP expression pattern; IMP mutant phenotype; ISO sequence orthology

Genes annotated directly (8):
- Pitx2 (paired-like homeodomain transcription factor 2): acts upstream of or within, IMP PMID:11493526
- Eng (endoglin): involved in, IMP PMID:17628518
- Bmp10 (bone morphogenetic protein 10): involved in, IEP PMID:10072785
- Myh6 (myosin, heavy polypeptide 6, cardiac muscle, alpha): involved in, IEA; ISO
- Tnnt2 (troponin T2, cardiac): acts upstream of or within, IMP PMID:10449439
- Wnt2 (WNT family member 2): acts upstream of or within, IMP PMID:20159597
- Nog (noggin): involved in, IMP PMID:17218603
- Prox1 (prospero homeobox 1): involved in, IMP PMID:19091769
